# Hereditary ataxia

Organism: Homo sapiens
Source: Enrichr library Rare Diseases AutoRIF ARCHS4 Predictions
Set type: genes associated with a disease
Resource: https://amp.pharm.mssm.edu/geneshot/

Genes (200):
AARS1, ABCC1, ACIN1, ADAR, ADIPOR2, ANAPC1, ANAPC2, ANKRD52, AP1B1, AP3D1, ARF3, ARFGEF2, ARHGAP11A, ARHGEF11, ATAD3A, ATXN2L, ATXN7L3, BLTP2, CAD, CALR, CARM1, CCAR2, CCDC47, CDC42BPB, CHERP,
CKAP5, CLPTM1, CLTC, CLUH, CMTR1, CNOT1, CNOT3, CPSF7, DDB1, DDX11, DDX42, DDX54, DHX37, DHX38, DIDO1, DNM2, E2F1, EIF3A, EIF3B, EIF3C, EIF4G1, ETF1, FAM120A, FBXL19, FLII,
FUBP3, GAK, GANAB, GATAD2A, GCN1, GTF3C1, HCFC1, HDGF, HDLBP, HEATR1, HIRA, HMGXB3, HNRNPL, HNRNPU, HNRNPUL1, HSPA9, HTT, HUWE1, HYOU1, ILF3, INCENP, INF2, INPPL1, INTS1, IPO7,
IRAK1, KDM5C, KHSRP, KIFC1, KLC2, KLF16, KPNB1, LARP1, LMNB1, LMNB2, LONP1, LRPPRC, LRRC59, MAPKAP1, MCM2, MCM3AP, MCM4, MDN1, MINK1, MKI67, MOGS, MTOR, MYBBP1A, NACC1, NCAPD2,
NCAPD3, NCAPG2, NCOR2, NELFB, NEURL4, NOC2L, NOL6, NOMO1, NOP14, NOP9, NPLOC4, NSUN2, NUP153, NUP188, NUP205, NUP210, NUP98, OSBP, PCNX3, PDXK, PES1, PHRF1, PI4KA, PIEZO1, PKD1P1,
PKM, PLEKHM2, POLE, POLR2A, POM121, PPP3R1, PPP6R1, PPRC1, PRKDC, PRPF19, PRPF8, PRR12, PRRC2A, PSMD3, PTBP1, PTPA, PTPN11, RAB35, RAD23B, RANGAP1, RCC2, REXO1, RPTOR, RTEL1, SART1,
SBF1, SCAF1, SEC16A, SENP3, SETD1A, SF3B3, SLC4A2, SLC7A1, SMG5, SMPD4, SNRNP200, SPTAN1, SRCAP, SRRM2, SRRT, SSRP1, STIP1, SUPT5H, SUPT6H, SYMPK, TAF15, TAOK2, TASOR2, TATDN2, TBC1D9B,
TCF20, THOP1, TICRR, TPCN1, TRAPPC10, TRIM28, TRIP12, TRRAP, U2AF2, UBAP2L, UBE3C, UBP1, UBR4, UBTF, UGGT1, UPF1, URB1, USP5, VARS1, WDR5, WNK1, XAB2, XPOT, ZC3H7B, ZDHHC5
